PKD1
Homo sapiens, Harmonizome dataset Pathway Commons Protein-Protein Interactions

polycystic kidney disease 1 (autosomal dominant). This gene encodes a member of the polycystin protein family. The encoded glycoprotein contains a large N-terminal extracellular region, multiple transmembrane domains and a cytoplasmic C-tail. It is an integral membrane protein that functions as a regulator of calcium permeable cation channels and intracellular calcium homoeostasis. It is also involved in cell-cell/matrix interactions and may modulate G-protein-coupled signal-transduction pathways. It plays a role in renal tubular development, and mutations in this gene cause autosomal dominant polycystic kidney disease type 1 (ADPKD1). ADPKD1 is characterized by the growth of fluid-filled cysts that replace normal renal tissue and result in end-stage renal failure. Splice variants encoding different isoforms have been noted for this gene. Also, six pseudogenes, closely linked in a known duplicated region on chromosome 16p, have been described. [provided by RefSeq, Oct 2008] (NCBI Entrez Gene Database, 5310)

Link: http://www.ncbi.nlm.nih.gov/gene/5310
Set type: interacting protein
Association: protein-protein associations from low-throughput or high-throughput protein-protein interaction data
Measurement: association by data aggregation

Genes (34):
- ABL1 (ABL proto-oncogene 1, non-receptor tyrosine kinase)
- ACTN1 (actinin alpha 1)
- ATF7IP (activating transcription factor 7 interacting protein)
- ATP1A1 (ATPase Na+/K+ transporting subunit alpha 1)
- BCAR1 (BCAR1 scaffold protein, Cas family member)
- CDH1 (cadherin 1)
- CFTR (CF transmembrane conductance regulator)
- COL1A1 (collagen type I alpha 1 chain)
- COL2A1 (collagen type II alpha 1 chain)
- CTNNA1 (catenin alpha 1)
- CTNNB1 (catenin beta 1)
- DES (desmin)
- FN1 (fibronectin 1)
- FYN (FYN proto-oncogene, Src family tyrosine kinase)
- HDAC9 (histone deacetylase 9)
- JAK2 (Janus kinase 2)
- JUP (junction plakoglobin)
- KRT18 (keratin 18)
- KRT8 (keratin 8)
- MARK2 (microtubule affinity regulating kinase 2)
- NPHP1 (nephrocystin 1)
- NRF1 (nuclear respiratory factor 1)
- PKD2 (polycystin 2, transient receptor potential cation channel)
- PRKACA (protein kinase cAMP-activated catalytic subunit alpha)
- PRKX (protein kinase cAMP-dependent X-linked catalytic subunit)
- PTK2 (protein tyrosine kinase 2)
- PXN (paxillin)
- RGS7 (regulator of G protein signaling 7)
- SIAH1 (siah E3 ubiquitin protein ligase 1)
- SRC (SRC proto-oncogene, non-receptor tyrosine kinase)
- TLN1 (talin 1)
- UBC (ubiquitin C)
- VCL (vinculin)
- VIM (vimentin)
